GO term: negative regulation of pinocytosis
Species: Macaca mulatta
Database: Gene Ontology annotations
Description: Any process that stops, prevents, or reduces the frequency, rate or extent of pinocytosis. Pinocytosis is the process in which cells take in liquid material from their external environment; literally 'cell drinking'. Liquid is enclosed in vesicles, formed by invagination of the plasma membrane. These vesicles then move into the cell and pass their contents to endosomes.
Identifier: GO:0048550
Synonyms: down regulation of pinocytosis; down-regulation of pinocytosis; downregulation of pinocytosis
Parent terms: is a negative regulation of endocytosis; is a regulation of pinocytosis
Regulates: negatively regulates pinocytosis
Aspect: biological process
Evidence codes: IEA electronic annotation

Genes annotated directly (3):
- PROM2 (prominin 2): involved in, IEA
- NR1H2 (nuclear receptor subfamily 1 group H member 2): involved in, IEA
- NR1H3 (nuclear receptor subfamily 1 group H member 3): involved in, IEA
